GO term: positive regulation of eosinophil degranulation
Species: Canis lupus familiaris
Database: Gene Ontology annotations
Description: Any process that activates or increases the frequency, rate or extent of eosinophil degranulation.
Identifier: GO:0043311
Synonyms: positive regulation of eosinophil granule exocytosis; up regulation of eosinophil degranulation; up-regulation of eosinophil degranulation; upregulation of eosinophil degranulation
Parent terms: is a positive regulation of myeloid leukocyte mediated immunity; is a positive regulation of leukocyte degranulation; is a regulation of eosinophil degranulation; is a positive regulation of immune response
Regulates: positively regulates eosinophil degranulation
Aspect: biological process
Evidence codes: IEA electronic annotation

Genes annotated directly (2):
- STX4 (syntaxin 4): involved in, IEA
- F2RL1 (F2R like trypsin receptor 1): involved in, IEA
